Cyclin E Destruction Pathway Homo sapiens h fbw7Pathway
Homo sapiens, Enrichr library BioCarta 2016

Set type: genes taking part in a curated pathway
Resource: http://cgap.nci.nih.gov/Pathways/BioCarta_Pathways

Genes (9):
- CCNE1 (cyclin E1)
- CDC34 (cell division cycle 34, ubiquitin conjugating enzyme)
- CDK2 (cyclin dependent kinase 2)
- CUL1 (cullin 1)
- E2F1 (E2F transcription factor 1)
- FBXW7 (F-box and WD repeat domain containing 7)
- RB1 (RB transcriptional corepressor 1)
- SKP1 (S-phase kinase associated protein 1)
- TFDP1 (transcription factor Dp-1)
